Organism: Homo sapiens
Source: Harmonizome dataset DisGeNET Gene-Disease Associations
Set type: disease
Association: gene-disease associations curated from genetic association studies
Measurement: genetic association by data aggregation from genome-wide association and other genetic association studies

Genes (28):
ABL1, ADIPOQ, ALK, ATM, BCR, CBFB, CSF3, DERL1, ETS1, EVPL, FANCB, FLNA, FN1, KAT6A, KMT2A, MLLT11, MYB, MYH11, NCOA2, NRAS, PDK1, PRG4, PTPN11, RANBP2, RUNX1,
SEPTIN9, TFRC, TH

Set: Childhood Acute Myelomonocytic Leukemia
Link: https://www.disgenet.org/browser/0/1/0/C0279644
